Organism: Candidozyma auris
Source: Gene Ontology annotations
Aspect: biological process
Evidence codes: IEA electronic annotation

Genes annotated directly (1):
- B9J08_001348: acts upstream of or within, IEA

GO term: interphase mitotic telomere clustering
The process whereby the mitotic telomeres are gathered together during, or prior to, attachment to the nuclear envelope.
Identifier: GO:0120110
Synonyms: mitotic telomere clustering during interphase
Parent terms: is a telomere localization; part of mitotic telomere clustering and tethering at nuclear periphery
